synaptic vesicle endocytosis
Rattus norvegicus, Gene Ontology annotations

A vesicle-mediated transport process, in which the synaptic vesicle membrane constituents are retrieved from the presynaptic membrane on the axon terminal after neurotransmitter secretion by exocytosis. Synaptic vesicle endocytosis can occur via clathrin-dependent and clathrin-independent mechanisms.

Identifier: GO:0048488
Parent terms: is a presynaptic endocytosis; part of synaptic vesicle recycling
Child terms with annotated genes: synaptic vesicle budding from presynaptic endocytic zone membrane (6); synaptic vesicle uncoating (2); clathrin-dependent synaptic vesicle endocytosis (1)
Aspect: biological process
Evidence codes: EXP inferred from experiment; IBA biological aspect of ancestor; IDA direct assay; IEA electronic annotation; IMP mutant phenotype; ISO sequence orthology; ISS sequence or structural similarity; NAS non-traceable author statement

Genes annotated directly (34):
- Tbc1d24 (TBC1 domain family, member 24): acts upstream of or within, ISO
- Ston2 (stonin 2): involved in, IDA (occurs in hippocampal formation) PMID:22727701; IMP (occurs in hippocampal formation) PMID:22727701; ISS; IBA; 1 more
- Clta (clathrin, light chain A): involved in, EXP PMID:14985443; IDA PMID:14985443; IMP PMID:14985443
- Grn (granulin precursor): involved in, IMP PMID:21813674
- Picalm (phosphatidylinositol binding clathrin assembly protein): involved in, IDA (occurs in hippocampal formation) PMID:21808019; IMP (occurs in hippocampal formation) PMID:21808019; IEA
- Cltc (clathrin heavy chain): involved in, IDA (occurs in hippocampal formation) PMID:16982422; IMP (occurs in hippocampal formation) PMID:16982422
- Rab5a (RAB5A, member RAS oncogene family): involved in, IDA (occurs in hippocampal formation) PMID:20956291; IMP (occurs in hippocampal formation) PMID:20956291
- Synj1 (synaptojanin 1): acts upstream of or within, ISO | involved in, ISS; IBA; ISO
- Ston1 (stonin 1): involved in, IBA
- Synj2 (synaptojanin 2): involved in, IBA; ISO
- Cltb (clathrin, light chain B): involved in, EXP PMID:14985443; IDA PMID:14985443; IMP PMID:14985443; NAS PMID:14985443
- Snap91 (synaptosome associated protein 91): involved in, IDA (occurs in hippocampal formation) PMID:21808019; IMP (occurs in hippocampal formation) PMID:21808019; IEA
- Rab27b (RAB27B, member RAS oncogene family): involved in, IDA (occurs in hippocampal formation) PMID:20926670; IMP (occurs in hippocampal formation) PMID:20926670
- Amph (amphiphysin): acts upstream of or within, ISO | involved in, IBA; ISO
- Canx (calnexin): involved in, ISS; ISO
- Ophn1 (oligophrenin 1): acts upstream of or within, ISO | involved in, IBA
- Sncg (synuclein, gamma): involved in, IBA
- Sncb (synuclein, beta): involved in, IBA; ISO
- Vamp2 (vesicle-associated membrane protein 2): involved in, ISS; ISO
- Dennd1a (DENN domain containing 1A): acts upstream of or within, ISO
- Nlgn3 (neuroligin 3): involved in, IBA
- Fcho1 (FCH and mu domain containing endocytic adaptor 1): involved in, IEA
- Rab5al1 (Rab5a, member RAS oncogene family-like 1): involved in, IDA (occurs in hippocampal formation) PMID:20956291; IMP (occurs in hippocampal formation) PMID:20956291
- Bin1 (bridging integrator 1): involved in, IDA (occurs in cerebellum) PMID:9348539; IMP (occurs in cerebellum) PMID:9348539; IEA; ISO
- Ap1g1 (adaptor related protein complex 1 subunit gamma 1): involved in, IDA (occurs in hippocampal formation) PMID:27534442; IMP (occurs in hippocampal formation) PMID:27534442
- Arf6 (ARF GTPase 6): involved in, IDA (occurs in hippocampal formation) PMID:26731518; IMP (occurs in hippocampal formation) PMID:26731518
- Dnm1l (dynamin 1-like): involved in, IDA (occurs in hippocampal formation) PMID:23792689; IMP (occurs in hippocampal formation) PMID:23792689
- Snca (synuclein alpha): involved in, IBA; ISO
- Cdk5 (cyclin-dependent kinase 5): involved in, IMP PMID:12855954
- Sh3gl2 (SH3 domain containing GRB2 like 2, endophilin A1): acts upstream of or within, ISO | involved in, IDA (occurs in neocortex) PMID:22099461; IMP (occurs in neocortex) PMID:22099461; IBA
- Cd24 (CD24 molecule): acts upstream of or within, ISO
- Ap2m1 (adaptor related protein complex 2 subunit mu 1): involved in, IDA (occurs in hippocampal formation) PMID:19321783; IMP (occurs in hippocampal formation) PMID:19321783; IEA; ISO
- Pacsin1 (protein kinase C and casein kinase substrate in neurons 1): involved in, ISS; ISO
- Fcho2 (FCH and mu domain containing endocytic adaptor 2): involved in, IDA (occurs in hippocampal formation) PMID:20448150; IMP (occurs in hippocampal formation) PMID:20448150; IBA; IEA; 1 more

Genes annotated directly: involved in, ISO (14):
- Sh3gl1 (SH3 domain containing GRB2 like 1, endophilin A2)
- Dnm3 (dynamin 3)
- Dnm2 (dynamin 2)
- Eps15l1 (epidermal growth factor receptor pathway substrate 15-like 1)
- Ap2a2 (adaptor related protein complex 2 subunit alpha 2)
- Ap2a1 (adaptor related protein complex 2 subunit alpha 1)
- Dnm1 (dynamin 1)
- Sgip1 (SH3GL interacting endocytic adaptor 1)
- Diaph1 (diaphanous-related formin 1)
- Ap3b2 (adaptor related protein complex 3 subunit beta 2)
- Atp8a1 (ATPase phospholipid transporting 8A1)
- Ctbp1 (C-terminal binding protein 1)
- Scrib (scribble planar cell polarity protein)
- Ap2s1 (adaptor related protein complex 2 subunit sigma 1)

Genes annotated directly: involved in, IEA; ISO (7):
- Ap3m2 (adaptor related protein complex 3 subunit mu 2)
- Itsn1 (intersectin 1)
- Pik3c3 (phosphatidylinositol 3-kinase, catalytic subunit type 3)
- Ap2b1 (adaptor related protein complex 2 subunit beta 1)
- Stx1a (syntaxin 1A)
- Btbd8 (BTB domain containing 8)
- Capn2 (calpain 2)

Further genes annotated to more specific terms (3):
Mx1 Dnajc6 Mx2
